Organism: Homo sapiens
Source: singleCellBase
Tissue: Pancreas

Markers, PMID 32579880 (1):
MAP2

Cell type: Neural cells, Pancreas
Subtypes: Neuronal cells
Papers: A Human Pluripotent Stem Cell-based Platform to Study SARS-CoV-2 Tropism and Model Virus Infection in Human Cells and Organoids
